# abnormal pupillary reflex

Organism: Mus musculus
Source: Mouse Genome Informatics, Mammalian Phenotype annotations of single-gene genotypes

alterations or failure of the pupil to change in diameter as a reflex response to any stimulus

Genes whose perturbation gives this phenotype (12):
- Cat4 (dominant cataract 4): Cat4<Apcat1-2>/Cat4<+> PMID:7035547
- Eccp: Eccp<1Jrt>/Eccp<1Jrt>; Eccp<1Jrt>/Eccp<+>
- Eva1c (eva-1 homolog C): Eva1c<tm1Lex>/Eva1c<tm1Lex>
- Foxe3 (forkhead box E3): Foxe3<dyl>/Foxe3<dyl> PMID:109409
- Iac (iris anomaly with cataract): Iac/Iac<+> PMID:7035547
- Idc (iris dysplasia with cataract): Idc/Idc<+> PMID:7035547
- Lhfpl2 (lipoma HMGIC fusion partner-like 2): Lhfpl2<vgim>/Lhfpl2<vgim>
- Maf (MAF bZIP transcription factor): Maf<Ofl>/Maf<+> PMID:12620964
- Ntrk2 (neurotrophic tyrosine kinase, receptor, type 2): Ntrk2<tm1Rohr>/Ntrk2<tm1Rohr> PMID:10516311
- Opn4 (opsin 4 (melanopsin)): Opn4<tm1Skay>/Opn4<tm1Skay> PMID:17325172
- Pank2 (pantothenate kinase 2): Pank2<tm1Jgt>/Pank2<tm1Jgt> PMID:15525657
- Rab18 (RAB18, member RAS oncogene family): Rab18<Gt(EUCE0233a03)Hmgu>/Rab18<Gt(EUCE0233a03)Hmgu> PMID:24764192

Further genes annotated to more specific terms (64):
Aars2, Adam32, Amotl2, Ap1s2, Arap3, Arr3, Ash1l, Cep126, Chrm3, Chrna3, Cog7, Dnaaf4, Eef1akmt2, Efna4, Elavl1, Elovl5, Enpp5, Fgf10, Fgf7, Fzd4, Glyr1, Grm6, Gspt2, Hpse2, Hsbp1l1,
Ints10, Kif5a, Lbr, Lpcat1, Mfsd8, Mitf, mpc285H, Mrpl22, Msn, Mtmr3, Myo10, Myo7a, Ncald, Nmnat1, Nsun5, Ntaq1, Orc6, Pde6b, Pex6, Phox2b, Plxna4, Pou4f2, Ptcd3, Ric8a, Rpl24,
Sema3e, Slc6a6, Smoc1, Snrnp200, Ssbp2, Stim2, Tmem222, Top3a, Trpm1, Tspyl5, Tyw1, Usp31, Vopp1, Zbtb43

Identifier: MP:0002638
Parent terms: is a abnormal reflex; is a abnormal eye physiology
Child terms with annotated genes: impaired pupillary reflex (65)
